# Human papillomavirus type 49 E1 protein (gene: E1)

Organism: Homo sapiens
Source: Enrichr library Virus-Host PPI P-HIPSTer 2020
Set type: human proteins that interact, or are predicted to interact, with a virus or viral protein
Resource: http://phipster.org/

Genes (35):
- ATM (ATM serine/threonine kinase)
- B2M (beta-2-microglobulin)
- BRCA1 (BRCA1 DNA repair associated)
- CTNNB1 (catenin beta 1)
- ELAVL1 (ELAV like RNA binding protein 1)
- FN1 (fibronectin 1)
- GRB2 (growth factor receptor bound protein 2)
- MDM2 (MDM2 proto-oncogene)
- MSN (moesin)
- NPM1 (nucleophosmin 1)
- RAD23B (RAD23 nucleotide excision repair protein B)
- RB1 (RB transcriptional corepressor 1)
- RBL1 (RB transcriptional corepressor like 1)
- RBL2 (RB transcriptional corepressor like 2)
- SFN (stratifin)
- SIRT1 (sirtuin 1)
- SQSTM1 (sequestosome 1)
- SRC (SRC proto-oncogene, non-receptor tyrosine kinase)
- STAT1 (signal transducer and activator of transcription 1)
- STAT3 (signal transducer and activator of transcription 3)
- TAP2 (transporter 2, ATP binding cassette subfamily B member)
- TARS1 (threonyl-tRNA synthetase 1)
- TERF1 (telomeric repeat binding factor 1)
- TERF2 (telomeric repeat binding factor 2)
- TK1 (thymidine kinase 1)
- TRIM28 (tripartite motif containing 28)
- UBC (ubiquitin C)
- VCAM1 (vascular cell adhesion molecule 1)
- VCP (valosin containing protein)
- YWHAB (tyrosine 3-monooxygenase/tryptophan 5-monooxygenase activation protein beta)
- YWHAE (tyrosine 3-monooxygenase/tryptophan 5-monooxygenase activation protein epsilon)
- YWHAG (tyrosine 3-monooxygenase/tryptophan 5-monooxygenase activation protein gamma)
- YWHAH (tyrosine 3-monooxygenase/tryptophan 5-monooxygenase activation protein eta)
- YWHAQ (tyrosine 3-monooxygenase/tryptophan 5-monooxygenase activation protein theta)
- YWHAZ (tyrosine 3-monooxygenase/tryptophan 5-monooxygenase activation protein zeta)
